# PXK (PX domain containing serine/threonine kinase like)

Organism: Homo sapiens
Source: KEA3, BioGRID 2021 library
Content: binding partners from BioGRID

Interacting proteins (15):
TFRC, YBX3, CCKBR, FBL, EDNRB, EEA1, GPRC5C, ACTBL2, CLEC14A, USP48, PIK3R1, TMC6, ALYREF, LAMP2, HNRNPA0
